Gene set: BONE REMODELING DISEASE
Species: Homo sapiens
Database: Enrichr library Jensen DISEASES Curated 2025
Set type: genes associated with a disease
Resource: http://diseases.jensenlab.org/

Genes (22):
ANKH CA2 CLCN7 EXT1 EXT2 GJA1 IKBKG ITGB3 LRP5 MAP2K1 MITF OSTM1 PLEKHM1 SLC4A2 SNX10 SOST SQSTM1 TCIRG1 TGFB1 TNFRSF11A TNFRSF11B TNFSF11
